# double-strand break repair via nonhomologous end joining

Organism: Bos taurus
Source: Gene Ontology annotations
Aspect: biological process
Evidence codes: IBA biological aspect of ancestor; IEA electronic annotation; ISS sequence or structural similarity

The repair of a double-strand break in DNA in which the two broken ends are rejoined with little or no sequence complementarity. Information at the DNA ends may be lost due to the modification of broken DNA ends. This term covers instances of separate pathways, called classical (or canonical) and alternative nonhomologous end joining (C-NHEJ and A-NHEJ). These in turn may further branch into sub-pathways, but evidence is still unclear.

Genes annotated directly (10):
- APLF (aprataxin and PNKP like factor): involved in, ISS
- CYREN (cell cycle regulator of NHEJ): involved in, IBA; IEA
- DNTT (DNA nucleotidylexotransferase): involved in, IBA
- LIG4 (DNA ligase 4): involved in, IBA; IEA
- NHEJ1 (non-homologous end joining factor 1): involved in, IBA; IEA
- POLB (DNA polymerase beta): involved in, IBA
- POLL (DNA polymerase lambda): involved in, IBA
- PRPF19 (pre-mRNA processing factor 19): involved in, ISS; IEA
- RNF8 (ring finger protein 8): involved in, ISS
- XRCC6 (X-ray repair cross complementing 6): involved in, IEA; IBA

Genes annotated directly: involved in, IEA (11):
ASTE1 ERCC1 ERCC4 KDM2A PAXX PNKP PRKDC TP53BP1 XRCC1 XRCC4 XRCC5

Further genes annotated to more specific terms (10):
ERCC8, ERCC6L2, ERCC6, LIG3, HELQ, NBN, HMCES, RHNO1, POLQ, PLK1

Identifier: GO:0006303
Synonyms: NHEJ
Parent terms: is a double-strand break repair
Child terms with annotated genes: double-strand break repair via classical nonhomologous end joining (6); double-strand break repair via alternative nonhomologous end joining (7)
